# MENTHOFURAN

Organism: Homo sapiens
Source: DGIdb

Targets (4):
- CYP1A2 (cytochrome P450 family 1 subfamily A member 2): DTC
- CYP2C9 (cytochrome P450 family 2 subfamily C member 9): DTC
- CYP2D6 (cytochrome P450 family 2 subfamily D member 6 (gene/pseudogene)): DTC
- CYP3A4 (cytochrome P450 family 3 subfamily A member 4): DTC
